Organism: Homo sapiens
Source: Harmonizome dataset Pathway Commons Protein-Protein Interactions
Set type: interacting protein
Association: protein-protein associations from low-throughput or high-throughput protein-protein interaction data
Measurement: association by data aggregation

Genes (311):
ABCA1, ABCA9, ABCB1, ABRA, ACACA, ACACB, ACTC1, ADAMTS20, ADNP, AGK, AGPAT1, AHNAK, AHNAK2, AIFM2, AJAP1, ALPK3, ANLN, AP4B1, ARFGAP1, ARG1, ARID4B, ARID5B, ATM, ATP5F1C, ATP5PO,
ATP6V1D, BAHCC1, BICRA, BPTF, BRD10, BRWD1, BUB1, C4A, CACNA1G, CALCOCO2, CALD1, CAVIN3, CBFB, CCM2L, CDC26, CDC42EP1, CDK5RAP2, CDV3, CENPV, CEP170, CEP55, CFAP91, CFL1, CHAF1B, CKAP4,
CLEC11A, CLSTN1, CNOT11, CNOT4, CNTN5, CPSF2, CROCC, CSF1, CSMD2, CTBP1, CTR9, CYBA, CYP2U1, DACT1, DDX24, DDX47, DDX51, DENND3, DENND6B, DHX58, DIP2B, DIRAS2, DNAH8, DNAJB12, DPM1,
DUSP15, DYNC1LI1, DYNLRB1, EHHADH, ELFN1, EP400, EPC1, ERBIN, ERP44, ETV3, ETV6, EXOSC1, FAF2, FAM117B, FANCM, FASTKD1, FERMT3, FLNA, FN1, FOSL2, FOXC2, FRMD6, FRMPD4, FZD10, FZR1,
GABRR1, GEMIN5, GFPT1, GPR158, GSK3B, GTF3C4, H1-1, H2AC4, H2AZ1, H2BC14, H3-3A, HADHB, HCFC2, HIRA, HK1, HNRNPC, HOXA10, HOXB5, HSD17B4, HSPB1, IGF2BP2, IL16, IL1B, IMMT, INSM1,
ITGAL, JUN, KALRN, KANK2, KARS1, KCNG3, KIAA0319, KIF12, KIF20B, KLF10, KMT2A, LBX2, LCN12, LGALS1, LGALS7B, LIMS1, LOX, LRP1B, LUZP1, MAGEB10, MAGI1, MAP1A, MAP3K1, MAP3K5, MAP3K7,
MAP7D1, MAST4, MATN4, MAX, MCF2L2, MCM4, MCTP2, MED12L, MFHAS1, MIB1, MIDEAS, MRGBP, MRPL14, MRTFA, MTRF1, MUC3A, MUC5AC, MYC, MYO18A, MYO1D, NAIP, NAV3, NCOR1, NCOR2, NFIL3,
NOMO2, NPC1L1, NPR1, NPTX2, NRDC, NRF1, NUP98, OBSCN, OPHN1, OTUD4, PADI2, PALD1, PCBP2, PDHA2, PDLIM4, PDS5B, PFDN2, PGD, PHF20, PHF6, PITX2, PKM, PLA2G4A, PLEKHH1, PLOD2,
PML, POLG, POLR3A, POP4, PPA2, PPIP5K2, PPP2R3B, PREX2, PRG4, PRKAR1B, PRR11, PRRC2A, PSMA3, PSMC1, PSMD2, PTBP1, QPCTL, RAB11FIP5, RAD50, RAG1, RALGAPA1, RBFA, RBFOX2, RBM10, RBM39,
RFX7, RIMS2, RPL26L1, RPP30, RPRD2, RPS16, RPS2, RPS21, RPS27L, RRM1, RRP1B, RUNX1, RUNX2, SACS, SAMD9L, SBNO2, SDF4, SDHA, SEC11C, SERPINH1, SETX, SGO2, SH3RF1, SHANK2, SHE,
SIPA1L3, SLC25A10, SMARCA5, SMC6, SMTN, SNRPD2, SNRPF, SNX19, SPATA31H1, SQOR, ST6GALNAC6, SUCLG1, SUCLG2, SYNE1, TAF2, TBL2, TDG, TENM2, TEX2, TMEM131L, TMPRSS11A, TNFRSF18, TNPO1, TNR, TNS2,
TPH1, TPP1, TRABD2A, TRAK1, TRAP1, TRPM1, TRRAP, TUBA4A, TUBB3, TUBB6, TUFM, TXN, UBA1, UBA52, UBTF, UQCRFS1, USP10, USP36, USP48, WDFY3, WIPF1, XKRX, XYLT1, YAF2, ZBTB18,
ZBTB40, ZC3H18, ZC3H7B, ZFHX3, ZNF106, ZNF354B, ZNF541, ZNF586, ZNF703, ZNF740, ZZEF1

Set: SMYD4
SET and MYND domain containing 4.  (NCBI Entrez Gene Database, 114826)
Link: http://www.ncbi.nlm.nih.gov/gene/114826
